# ZNF354C (zinc finger protein 354C)

Organism: Homo sapiens
Source: TransmiR v3, ChIP-seq

Level 1: binding at a predicted promoter (12):
- hsa-mir-10396a
- hsa-mir-10396b
- hsa-mir-10401
- hsa-mir-12136
- hsa-mir-3648-1
- hsa-mir-3648-2
- hsa-mir-4999
- hsa-mir-6724-1
- hsa-mir-6724-2
- hsa-mir-6724-3
- hsa-mir-6724-4
- hsa-mir-8089
